# Candesartan cilexetil

Organism: Homo sapiens
Source: DSigDB
Evidence: approved drug, PubChem bioassay activity

Targets (9):
- AGTR1 (angiotensin II receptor type 1)
- AR (androgen receptor): Potency 19.4835 uM; Potency 43.241 uM
- CYP19A1 (cytochrome P450 family 19 subfamily A member 1): Potency 48.5172 uM
- CYP3A4 (cytochrome P450 family 3 subfamily A member 4): Potency 12.5893 uM
- KAT2A (lysine acetyltransferase 2A): Potency 19.9526 uM
- PPARG (peroxisome proliferator activated receptor gamma)
- TDP1 (tyrosyl-DNA phosphodiesterase 1): Potency 23.1093 uM
- USP1 (ubiquitin specific peptidase 1): Potency 22.3872 uM
- VDR (vitamin D receptor): Potency 44.6684 uM
